Organism: Sus scrofa
Source: miEAA, miRBase Seed family mature

microRNAs (1):
ssc-miR-7140-3p

microRNA set: UGAUGCC
